# Human adenovirus 21a maturation protein IVa2 (gene: IVa2)

Organism: Homo sapiens
Source: Enrichr library Virus-Host PPI P-HIPSTer 2020
Set type: human proteins that interact, or are predicted to interact, with a virus or viral protein
Resource: http://phipster.org/

Genes (57):
ABCA1, ABCA10, ABCA12, ABCA2, ABCA3, ABCA5, ABCA6, ABCA8, ABCA9, ABCB10, ABCB11, ABCB4, ABCB8, ABCC1, ABCC10, ABCC11, ABCC12, ABCC3, ABCC6, ABCC9, ABCD2, ABCE1, ABCG2, ABCG4, ABCG8,
APP, ATM, BRCA1, CFTR, CSNK2A1, CTNNB1, EGFR, ESR1, EZR, FN1, GRB2, MSN, NEDD8, OPA1, RAD23B, SRC, STAT1, SUMO1, SUMO2, TAP1, TAP2, TARS1, TERF1, TERF2, TK1,
TRIB3, TRIM28, UBB, UBC, UBD, VARS1, VCP
